Organism: Homo sapiens
Source: miEAA, NPInter precursor

microRNAs (2):
- hsa-mir-107
- hsa-mir-6838

microRNA set: HAGHL
